# RP11-1220K2.2

Organism: Homo sapiens
Source: miEAA, NPInter mature

microRNAs (6):
hsa-miR-376b-3p, hsa-miR-376a-3p, hsa-miR-199b-5p, hsa-miR-199a-5p, hsa-miR-3129-5p, hsa-miR-186-3p
